Organism: Homo sapiens
Source: Harmonizome dataset HMDB Metabolites of Enzymes
Set type: metabolite
Association: protein-metabolite associations by manual literature curation
Measurement: association by literature curation

Genes (34):
MTTP, LPL, CPT2, CD36, CEL, CPT1B, SLC27A1, LIPA, LIPE, MOGAT3, MOGAT2, APOE, LIPG, MGLL, LIPC, CPT1A, APOA4, PNLIPRP1, APOC3, DGAT1, PNLIPRP2, DGAT2, CES1, APOA1, PLB1,
LIPF, MOGAT1, PNPLA4, PNLIP, APOA5, APOB, P4HB, CETP, PNPLA3

Set: TG(18:1(11Z)/14:1(9Z)/20:5(5Z,8Z,11Z,14Z,17Z))
Link: http://www.hmdb.ca/metabolites/HMDB49236
